Organism: Rattus norvegicus
Source: Gene Ontology annotations
Aspect: biological process
Further genes annotated only to more specific terms: 684
Evidence codes: IBA biological aspect of ancestor; IDA direct assay; IEA electronic annotation; IMP mutant phenotype; ISO sequence orthology; ISS sequence or structural similarity

Genes annotated directly (12):
- Stk40 (serine/threonine kinase 40): acts upstream of or within, ISO | involved in, IBA
- Hrh4 (histamine receptor H4): involved in, IEA
- Npffr2 (neuropeptide FF receptor 2): involved in, IEA
- Ntrk2 (neurotrophic receptor tyrosine kinase 2): involved in, IDA PMID:9582017
- Bmp4 (bone morphogenetic protein 4): involved in, IEA
- Myoc (myocilin): involved in, ISS; ISO
- Drd2 (dopamine receptor D2): involved in, IDA PMID:12121979
- Mylk2 (myosin light chain kinase 2): involved in, IMP PMID:15962288
- Grin2b (glutamate ionotropic receptor NMDA type subunit 2B): involved in, IMP PMID:14622581
- Grb2 (growth factor receptor bound protein 2): acts upstream of or within, ISO | involved in, IBA
- Pak1 (p21 (RAC1) activated kinase 1): acts upstream of or within, ISO | involved in, IBA
- Cd24 (CD24 molecule): involved in, ISS; ISO; ISS PMID:11313396

Genes annotated directly: involved in, IEA; ISO (5):
- Map3k7 (mitogen activated protein kinase kinase kinase 7)
- Ren (renin)
- Shoc2 (SHOC2 leucine-rich repeat scaffold protein)
- Tab1 (TGF-beta activated kinase 1/MAP3K7 binding protein 1)
- Tab2 (TGF-beta activated kinase 1/MAP3K7 binding protein 2)

Genes annotated directly: involved in, IBA (12):
- Stk3 (serine/threonine kinase 3)
- Csf1r (colony stimulating factor 1 receptor)
- Tnik (TRAF2 and NCK interacting kinase)
- Taok3 (TAO kinase 3)
- Pak2 (p21 (RAC1) activated kinase 2)
- Mink1 (misshapen-like kinase 1)
- Taok2 (TAO kinase 2)
- Pak5 (p21 (RAC1) activated kinase 5)
- Kdr (kinase insert domain receptor)
- Pak3 (p21 (RAC1) activated kinase 3)
- Sla (src-like adaptor)
- Pak4 (p21 (RAC1) activated kinase 4)

Genes annotated directly: acts upstream of or within, ISO (9):
- Fshr (follicle stimulating hormone receptor)
- Id1 (inhibitor of DNA binding 1)
- Nf1 (neurofibromin 1)
- Psap (prosaposin)
- Ptpn11 (protein tyrosine phosphatase, non-receptor type 11)
- Rnf41 (ring finger protein 41)
- Syngap1 (synaptic Ras GTPase activating protein 1)
- Timp2 (TIMP metallopeptidase inhibitor 2)
- Ulk4 (unc-51 like kinase 4)

Genes annotated directly: involved in, ISO (6):
Atp6ap2, Lbh, Phlpp1, Prdm11, Tab3, Vrk2

Shown not to apply (2):
- Lmbrd1 (LMBR1 domain containing 1): acts upstream of or within, ISO
- Pik3ap1 (phosphoinositide-3-kinase adaptor protein 1): involved in, ISO

Complexes and other annotated entities (1):
- Amyloid-beta protein 42 oligomeric complex: involved in, IDA PMID:15447668

GO term: regulation of MAPK cascade
Any process that modulates the frequency, rate or extent of signal transduction mediated by the MAP kinase (MAPK) cascade.
Identifier: GO:0043408
Synonyms: regulation of MAP kinase cascade; regulation of MAP kinase kinase kinase cascade; regulation of MAPKKK cascade; regulation of mitogen activated protein kinase cascade; regulation of mitogen activated protein kinase kinase kinase cascade; regulation of mitogen-activated protein kinase cascade
Parent terms: is a regulation of intracellular signal transduction
Regulates: regulates MAPK cascade
Child terms with annotated genes: regulation of stress-activated MAPK cascade (43); negative regulation of MAPK cascade (186); positive regulation of MAPK cascade (511); regulation of JNK cascade (155); regulation of ERK1 and ERK2 cascade (343); regulation of ERK5 cascade (5); regulation of p38MAPK cascade (54)
